Disease: retinal disease
Species: Xenopus laevis
Database: Alliance of Genome Resources disease annotations
Description: An eye disease that is located in the retina.
Identifier: DOID:5679
Synonyms: retinal diseases; RETINAL DISORDER; RETINAL DISORDERS
Parent terms: is a eye disease
Child terms with annotated genes: bradyopsia (4); Aland Island eye disease (1); bestrophinopathy (2); cone dystrophy (5); foveal hypoplasia 1 (2); foveal hypoplasia 2 (1); retinal dystrophy with leukodystrophy (1); retinal arterial tortuosity (2); distal arthrogryposis type 5 (2); fundus albipunctatus (8); hypertensive retinopathy (4); retinopathy of prematurity (20); Leber congenital amaurosis (40); retinal vascular disease (184); retinitis (12); retinal detachment (10); retinal edema (17); retinal degeneration (376); night blindness (31); Retinal Hemorrhage (2); Microcephaly and Chorioretinopathy (5); Retinal Neoplasms (11); Retinal Dysplasia (2); neovascular inflammatory vitreoretinopathy (25)
Further genes annotated only to more specific terms: 559
Evidence codes: IEA electronic annotation

Associated genes (18):
- apoe.L (apolipoprotein E L homeolog): implicated via orthology, IEA based on APOE (Hsa)
- apoe.S (apolipoprotein E S homeolog): implicated via orthology, IEA based on APOE (Hsa)
- bdnf.L (brain-derived neurotrophic factor L homeolog): implicated via orthology, IEA based on BDNF (Hsa)
- bdnf.S (brain-derived neurotrophic factor S homeolog): implicated via orthology, IEA based on BDNF (Hsa)
- fgf2.L (fibroblast growth factor 2 L homeolog): implicated via orthology, IEA based on FGF2 (Hsa)
- fgf2.S (fibroblast growth factor 2 S homeolog): implicated via orthology, IEA based on FGF2 (Hsa)
- fxn.L (frataxin L homeolog): implicated via orthology, IEA based on FXN (Hsa)
- hgf.L (hepatocyte growth factor L homeolog): implicated via orthology, IEA based on HGF (Hsa)
- hgf.S (hepatocyte growth factor S homeolog): implicated via orthology, IEA based on HGF (Hsa)
- il10.L (interleukin 10 L homeolog): marker via orthology, IEA based on IL10 (Hsa)
- il10.S (interleukin 10 S homeolog): marker via orthology, IEA based on IL10 (Hsa)
- il18.L (interleukin 18 gene 1 L homeolog): marker via orthology, IEA based on IL18 (Hsa)
- il18.S (interleukin 18 gene 1 S homeolog): marker via orthology, IEA based on IL18 (Hsa)
- serpine1.L (serpin peptidase inhibitor, clade E (nexin, plasminogen activator inhibitor type 1), member 1 L homeolog): marker via orthology, IEA based on SERPINE1 (Hsa)
- serpine1.S (serpin peptidase inhibitor, clade E (nexin, plasminogen activator inhibitor type 1), member 1 S homeolog): marker via orthology, IEA based on SERPINE1 (Hsa)
- serpinf1.L (serpin peptidase inhibitor, clade F (alpha-2 antiplasmin, pigment epithelium derived factor), member 1 L homeolog): implicated via orthology, IEA based on SERPINF1 (Hsa)
- sod2.L (superoxide dismutase 2 L homeolog): implicated via orthology, IEA based on SOD2 (Hsa)
- sod2.S (superoxide dismutase 2 S homeolog): implicated via orthology, IEA based on SOD2 (Hsa)
